# ATP-binding cassette (ABC) transporter complex, substrate-binding subunit-containing

Organism: Escherichia coli K-12
Source: Gene Ontology annotations
Aspect: cellular component
Evidence codes: IBA biological aspect of ancestor; IDA direct assay; IGI genetic interaction; IPI physical interaction; ISO sequence orthology; NAS non-traceable author statement; RCA reviewed computational analysis

A complex for the transport of metabolites into the cell, consisting of 5 subunits: two ATP-binding subunits, two membrane spanning subunits, and one substrate-binding subunit. In organisms with two membranes, the substrate-binding protein moves freely in the periplasmic space and joins the other subunits only when bound with substrate. In organisms with only one membrane the substrate-binding protein is tethered to the cytoplasmic membrane and associated with the other subunits. Transport of the substrate across the membrane is driven by the hydrolysis of ATP.

Genes annotated directly (147):
- alsA (D-allose ABC transporter ATP binding subunit): part of, NAS PMID:9401019
- alsB (D-allose ABC transporter periplasmic binding protein): part of, NAS PMID:9401019
- alsC (D-allose ABC transporter membrane subunit): part of, NAS PMID:9401019
- araF (arabinose ABC transporter periplasmic binding protein): part of, NAS PMID:2656640
- araG (arabinose ABC transporter ATP binding subunit): part of, NAS PMID:2656640
- araH (arabinose ABC transporter membrane subunit): part of, NAS PMID:2656640
- argT (lysine/arginine/ornithine ABC transporter periplasmic binding protein): part of, NAS PMID:8801422
- artI (putative ABC transporter periplasmic binding protein ArtI): part of, NAS PMID:8801422
- artJ (L-arginine ABC transporter periplasmic binding protein): part of, NAS PMID:8801422
- artM (L-arginine ABC transporter membrane subunit ArtM): part of, NAS PMID:8801422; RCA PMID:8801422
- artP (L-arginine ABC transporter ATP binding subunit): part of, NAS PMID:8801422; ISO PMID:8801422
- artQ (L-arginine ABC transporter membrane subunit ArtQ): part of, NAS PMID:8801422; RCA PMID:8801422
- ddpA (putative D,D-dipeptide ABC transporter periplasmic binding protein): part of, NAS PMID:9751644
- ddpB (putative D,D-dipeptide ABC transporter membrane subunit DdpB): part of, NAS PMID:9751644
- ddpC (putative D,D-dipeptide ABC transporter membrane subunit DdpC): part of, NAS PMID:9751644
- ddpD (putative D,D-dipeptide ABC transporter ATP-binding subunit DdpD): part of, NAS PMID:9751644
- ddpF (putative D,D-dipeptide ABC transporter ATP-binding subunit DdpF): part of, NAS PMID:9751644
- dppA (dipeptide ABC transporter periplasmic binding protein): part of, NAS PMID:7536291
- dppB (dipeptide ABC transporter membrane subunit DppB): part of, NAS PMID:16905647; NAS PMID:7536291; RCA PMID:7536291
- dppC (dipeptide ABC transporter membrane subunit DppC): part of, NAS PMID:16905647; NAS PMID:7536291; RCA PMID:7536291
- dppD (dipeptide ABC transporter ATP binding subunit DppD): part of, NAS PMID:16905647; NAS PMID:7536291; RCA PMID:7536291
- dppF (dipeptide ABC transporter ATP binding subunit DppF): part of, NAS PMID:16905647; NAS PMID:7536291; RCA PMID:7536291
- fecB (ferric citrate ABC transporter periplasmic binding protein): part of, NAS PMID:2651410
- fecC (ferric citrate ABC transporter membrane subunit FecC): part of, NAS PMID:2651410
- fecD (ferric citrate ABC transporter membrane subunit FecD): part of, NAS PMID:2651410
- fecE (ferric citrate ABC transporter ATP binding subunit): part of, NAS PMID:2651410
- fepB (ferric enterobactin ABC transporter periplasmic binding protein): part of, NAS PMID:10986237
- fepC (ferric enterobactin ABC transporter ATP binding subunit): part of, NAS PMID:10986237
- fepD (ferric enterobactin ABC transporter membrane subunit FebD): part of, NAS PMID:10986237
- fepG (ferric enterobactin ABC transporter membrane subunit FepG): part of, NAS PMID:10986237; RCA PMID:1838574
- fhuB (Fe(3(+)) hydroxamate ABC transporter membrane subunit): part of, NAS PMID:1551849
- fhuC (Fe(3(+)) hydroxamate ABC transporter ATP binding subunit): part of, IDA PMID:1551849; NAS PMID:1551849; IDA PMID:34887516
- fhuD (Fe(3(+)) hydroxamate ABC transporter periplasmic binding protein): part of, NAS PMID:1551849
- glnH (L-glutamine ABC transporter periplasmic binding protein): part of, NAS PMID:30239791
- glnP (L-glutamine ABC transporter membrane subunit): part of, NAS PMID:30239791
- glnQ (L-glutamine ABC transporter ATP binding subunit): part of, NAS PMID:30239791
- gltI (glutamate/aspartate ABC transporter periplasmic binding protein): part of, NAS PMID:336628
- gltJ (glutamate/aspartate ABC transporter membrane subunit GltJ): part of, NAS PMID:336628
- gltK (glutamate/aspartate ABC transporter membrane subunit GltK): part of, NAS PMID:336628
- gltL (glutamate/aspartate ABC transporter ATP binding subunit): part of, NAS PMID:336628
- gsiA (glutathione ABC transporter ATP binding subunit GsiA): part of, NAS PMID:16109926
- gsiB (glutathione ABC transporter periplasmic binding protein): part of, NAS PMID:16109926
- gsiC (glutathione ABC transporter membrane subunit GsiC): part of, NAS PMID:16109926
- gsiD (glutathione ABC transporter membrane subunit GsiD): part of, NAS PMID:16109926
- hisJ (histidine ABC transporter periplasmic binding protein): part of, NAS PMID:8995374
- hisM (lysine/arginine/ornithine ABC transporter/histidine ABC transporter, membrane subunit HisM): part of, NAS PMID:8801422; NAS PMID:8995374
- hisP (lysine/arginine/ornithine ABC transporter/histidine ABC transporter, ATP binding subunit): part of, NAS PMID:8801422; NAS PMID:8995374
- hisQ (lysine/arginine/ornithine ABC transporter/histidine ABC transporter, membrane subunit HisQ): part of, NAS PMID:8801422; NAS PMID:8995374
- livF (branched chain amino acid/phenylalanine ABC transporter ATP binding subunit LivF): part of, NAS PMID:2195019
- livG (branched chain amino acid/phenylalanine ABC transporter ATP binding subunit LivG): part of, NAS PMID:2195019; RCA PMID:2195019
- livH (branched chain amino acid/phenylalanine ABC transporter membrane subunit LivH): part of, NAS PMID:2195019; RCA PMID:2195019
- livJ (branched chain amino acid/phenylalanine ABC transporter periplasmic binding protein): part of, NAS PMID:2195019
- livK (L-leucine/L-phenylalanine ABC transporter periplasmic binding protein): part of, NAS PMID:2195019
- livM (branched chain amino acid/phenylalanine ABC transporter membrane subunit LivM): part of, NAS PMID:2195019; RCA PMID:2195019
- lsrA (Autoinducer-2 ABC transporter ATP binding subunit): part of, NAS PMID:15601708
- lsrB (Autoinducer-2 ABC transporter periplasmic binding protein): part of, NAS PMID:15601708
- lsrC (Autoinducer-2 ABC transporter membrane subunit LsrC): part of, NAS PMID:15601708
- lsrD (Autoinducer-2 ABC transporter membrane subunit LsrD): part of, NAS PMID:15601708
- malE (maltose ABC transporter periplasmic binding protein): part of, IGI with lamB, malF, malG, malK PMID:2155217; IBA
- metI (L-methionine/D-methionine ABC transporter membrane subunit): part of, IDA PMID:18621668
- metN (L-methionine/D-methionine ABC transporter ATP binding subunit): part of, IDA PMID:18621668
- metQ (L-methionine/D-methionine ABC transporter membrane anchored binding protein): part of, IDA PMID:25803078
- mglA (D-galactose/methyl-galactoside ABC transporter ATP binding subunit): part of, NAS PMID:6294056
- mglB (D-galactose/methyl-galactoside ABC transporter periplasmic binding protein): part of, NAS PMID:6294056
- mglC (D-galactose/methyl-galactoside ABC transporter membrane subunit): part of, NAS PMID:6294056
- modA (molybdate ABC transporter periplasmic binding protein): part of, NAS PMID:7665460
- modB (molybdate ABC transporter membrane subunit): part of, NAS PMID:7665460
- modC (molybdate ABC transporter ATP binding subunit): part of, NAS PMID:7665460
- mppA (murein tripeptide ABC transporter periplasmic binding protein): part of, NAS PMID:16905647; NAS PMID:9495761
- nikA (Ni(2(+)) ABC transporter periplasmic binding protein): part of, NAS PMID:22885853
- nikB (Ni(2(+)) ABC transporter membrane subunit NikB): part of, NAS PMID:22885853
- nikC (Ni(2(+)) ABC transporter membrane subunit NikC): part of, NAS PMID:22885853
- nikD (Ni(2(+)) ABC transporter ATP binding subunit NikD): part of, NAS PMID:22885853
- nikE (Ni(2(+)) ABC transporter ATP binding subunit NikE): part of, NAS PMID:22885853
- oppA (oligopeptide ABC transporter periplasmic binding protein): part of, NAS PMID:3536860
- oppB (murein tripeptide ABC transporter/oligopeptide ABC transporter inner membrane subunit OppB): part of, NAS PMID:3536860; NAS PMID:9495761
- oppC (murein tripeptide ABC transporter/oligopeptide ABC transporter inner membrane subunit OppC): part of, NAS PMID:3536860; NAS PMID:9495761
- oppD (murein tripeptide ABC transporter/oligopeptide ABC transporter ATP binding subunit OppD): part of, NAS PMID:3536860; NAS PMID:9495761
- oppF (murein tripeptide ABC transporter/oligopeptide ABC transporter ATP binding subunit OppF): part of, NAS PMID:3536860; NAS PMID:9495761
- osmF (glycine betaine ABC transporter periplasmic binding protein OsmF): part of, NAS PMID:26325238
- potF (putrescine ABC transporter periplasmic binding protein): part of, NAS PMID:11421274
- potG (putrescine ABC transporter ATP binding subunit): part of, NAS PMID:11421274
- potH (putrescine ABC transporter membrane subunit PotH): part of, NAS PMID:11421274
- potI (putrescine ABC transporter membrane subunit PotI): part of, NAS PMID:11421274
- pstA (phosphate ABC transporter membrane subunit PstA): part of, NAS PMID:3881386
- pstB (phosphate ABC transporter ATP binding subunit): part of, NAS PMID:3881386
- pstC (phosphate ABC transporter membrane subunit PstC): part of, NAS PMID:3881386
- pstS (phosphate ABC transporter periplasmic binding protein): part of, NAS PMID:3881386
- rbsA (ribose ABC transporter ATP binding subunit): part of, IPI PMID:25533465
- rbsB (ribose ABC transporter periplasmic binding protein): part of, IPI PMID:25533465
- rbsC (ribose ABC transporter membrane subunit): part of, IPI PMID:25533465
- sapA (putative periplasmic binding protein SapA): part of, NAS PMID:18634750
- sapB (putrescine ABC exporter membrane subunit SapB): part of, NAS PMID:18634750
- sapC (putrescine ABC exporter membrane protein SapC): part of, NAS PMID:18634750
- sapD (putrescine ABC exporter ATP binding protein SapD): part of, NAS PMID:18634750
- sapF (putrescine ABC exporter ATP binding protein SapF): part of, NAS PMID:18634750
- ssuA (aliphatic sulfonate ABC transporter periplasmic binding protein): part of, NAS PMID:10781534
- ssuB (aliphatic sulfonate ABC transporter ATP binding subunit): part of, NAS PMID:10781534
- ssuC (aliphatic sulfonate ABC transporter membrane subunit): part of, NAS PMID:10781534; RCA PMID:10506196
- tauA (taurine ABC transporter periplasmic binding protein): part of, NAS PMID:10781534
- tauB (taurine ABC transporter ATP binding subunit): part of, NAS PMID:10781534
- tauC (taurine ABC transporter membrane subunit): part of, NAS PMID:10781534
- tcyJ (cystine ABC transporter periplasmic binding protein): part of, NAS PMID:25139244
- tcyL (cystine ABC transporter membrane subunit): part of, NAS PMID:25139244
- tcyN (cystine ABC transporter ATP binding subunit): part of, NAS PMID:25139244
- thiB (thiamine ABC transporter periplasmic binding protein): part of, NAS PMID:9535878
- thiP (thiamine ABC transporter membrane subunit): part of, NAS PMID:9535878
- thiQ (thiamine ABC transporter ATP binding subunit): part of, NAS PMID:9535878
- ugpA (sn-glycerol 3-phosphate ABC transporter membrane subunit UgpA): part of, IDA PMID:23013274
- ugpC (sn-glycerol 3-phosphate ABC transporter ATP binding subunit): part of, IDA PMID:23013274
- ugpE (sn-glycerol 3-phosphate ABC transporter membrane subunit UgpE): part of, IDA PMID:23013274
- xylF (xylose ABC transporter periplasmic binding protein): part of, NAS PMID:26527647
- xylG (xylose ABC transporter ATP binding subunit): part of, NAS PMID:26527647
- xylH (xylose ABC transporter membrane subunit): part of, NAS PMID:26527647
- ybhF (ABC exporter ATP binding subunit YbhF): part of, NAS PMID:32390957
- ybhR (ABC exporter membrane subunit YbhR): part of, NAS PMID:32390957
- ybhS (ABC exporter membrane subunit YbhS): part of, NAS PMID:32390957
- ycjN (putative ABC transporter periplasmic binding protein YcjN): part of, NAS PMID:18634750
- ycjO (putative ABC transporter membrane subunit YcjO): part of, NAS PMID:18634750
- ycjP (putative ABC transporter membrane subunit YcjP): part of, NAS PMID:18634750
- ydcS (putative ABC transporter periplasmic binding protein/polyhydroxybutyrate synthase): part of, NAS PMID:18634750
- ydcT (putative ABC transporter ATP-binding protein YdcT): part of, NAS PMID:18634750
- ydcU (putative ABC transporter membrane subunit YdcU): part of, NAS PMID:18634750
- ydcV (putative ABC transporter membrane subunit YdcV): part of, NAS PMID:18634750
- yehW (glycine betaine ABC transporter membrane subunit YehW): part of, NAS PMID:26325238; RCA PMID:14702297
- yehX (glycine betaine ABC transporter ATP binding subunit YehX): part of, NAS PMID:26325238; RCA PMID:14702297
- yehY (glycine betaine ABC transporter membrane subunit YehY): part of, NAS PMID:26325238; RCA PMID:14702297
- yejA (oligopeptide ABC transporter periplasmic binding protein YejA): part of, NAS PMID:17873039
- yejB (putative oligopeptide ABC transporter membrane subunit YejB): part of, NAS PMID:17873039
- yejE (putative oligopeptide ABC transporter membrane subunit YejE): part of, NAS PMID:17873039
- yejF (oligopeptide ABC transporter ATP binding subunit YejF): part of, NAS PMID:17873039
- yhdX (putative ABC transporter membrane subunit YhdX): part of, NAS PMID:18634750
- yhdY (putative ABC transporter membrane subunit YhdY): part of, NAS PMID:18634750
- yhdZ (putative ABC transporter ATP-binding subunit YhdZ): part of, NAS PMID:18634750
- yjfF (galactofuranose ABC transporter putative membrane subunit YjtF): part of, NAS PMID:19744923
- ynjB (putative ABC transporter periplasmic binding protein YnjB): part of, NAS PMID:18634750
- ynjC (putative ABC transporter membrane subunit YnjC): part of, NAS PMID:18634750
- ynjD (putative ABC transporter ATP-binding protein YnjD): part of, NAS PMID:18634750
- yphD (putative ABC transporter membrane subunit YphD): part of, NAS PMID:18634750
- yphE (putative ABC transporter ATP-binding protein YphE): part of, NAS PMID:18634750
- yphF (putative ABC transporter periplasmic binding protein YphF): part of, NAS PMID:18634750
- ytfQ (galactofuranose ABC transporter periplasmic binding protein): part of, NAS PMID:19744923
- ytfR (galactofuranose ABC transporter putative ATP binding subunit): part of, NAS PMID:19744923
- ytfT (galactofuranose ABC transporter putative membrane subunit YtfT): part of, NAS PMID:19744923
- znuA (Zn(2(+)) ABC transporter periplasmic binding protein): part of, NAS PMID:9680209
- znuB (Zn(2(+)) ABC transporter membrane subunit): part of, NAS PMID:9680209
- znuC (Zn(2(+)) ABC transporter ATP binding subunit): part of, NAS PMID:9680209

Identifier: GO:0055052
Parent terms: is a ATP-binding cassette (ABC) transporter complex
